# Acvr2b

Organism: Mus musculus
Source: miEAA, NPInter mature

microRNAs (6):
mmu-miR-1199-5p, mmu-miR-185-5p, mmu-miR-1901, mmu-miR-3473a, mmu-miR-674-3p, mmu-miR-882
